Organism: Macaca mulatta
Source: Gene Ontology annotations
Aspect: biological process
Evidence codes: IBA biological aspect of ancestor; IEA electronic annotation

Genes annotated directly (4):
- APOH (apolipoprotein H): involved in, IEA
- CD36 (CD36 molecule): involved in, IEA
- CETP (cholesteryl ester transfer protein): involved in, IBA; IEA
- MTTP: involved in, IEA

GO term: triglyceride transport
The directed movement of triglyceride into, out of or within a cell, or between cells, by means of some agent such as a transporter or pore. Triglycerides are important components of plant oils, animal fats and animal plasma lipoproteins.
Identifier: GO:0034197
Synonyms: triacylglycerol transport
Parent terms: is a acylglycerol transport
